Organism: Mus musculus
Source: miEAA, miRTarBase mature

microRNAs (13):
mmu-miR-17-5p mmu-miR-203-3p mmu-miR-298-5p mmu-miR-324-3p mmu-miR-329-3p mmu-miR-342-5p mmu-miR-362-3p mmu-miR-362-5p mmu-miR-466f-3p mmu-miR-466i-3p mmu-miR-467f mmu-miR-501-5p mmu-miR-713

microRNA set: Alkbh5
